Organism: Macaca mulatta
Source: Gene Ontology annotations
Aspect: biological process
Evidence codes: IEA electronic annotation

Genes annotated directly (1):
- IFNG (interferon gamma): involved in, IEA

GO term: positive regulation of fructose 1,6-bisphosphate metabolic process
Any process that increases the rate, frequency or extent of fructose 1,6-bisphosphate metabolism. Fructose 1,6-bisphosphate metabolism is the chemical reactions and pathways involving fructose 1,6-bisphosphate, also known as FBP. The D enantiomer is a metabolic intermediate in glycolysis and gluconeogenesis.
Identifier: GO:0060552
Parent terms: is a positive regulation of phosphorus metabolic process
Regulates: positively regulates fructose 1,6-bisphosphate metabolic process
